# PMC2633625__F2

Organism: Homo sapiens
Source: Harmonizome dataset PFOCR Pathway Figure Associations 2023
Set type: pathway

Toll-like receptors in skin (Pathway Figure Optical Character Recognition, )

Genes (13):
- TLR2 (toll like receptor 2)
- TLR5 (toll like receptor 5)
- TLR9 (toll like receptor 9)
- TIRAP (TIR domain containing adaptor protein)
- IRAK4 (interleukin 1 receptor associated kinase 4)
- IRF3 (interferon regulatory factor 3)
- TLR7 (toll like receptor 7)
- TLR4 (toll like receptor 4)
- TLR6 (toll like receptor 6)
- TLR1 (toll like receptor 1)
- TRAF6 (TNF receptor associated factor 6)
- TLR3 (toll like receptor 3)
- MYD88 (MYD88 innate immune signal transduction adaptor)

Study: PMC2633625
Link: https://pfocr.wikipathways.org/figures/PMC2633625__F2.html
